Peromyscus mexicanus: curated Gene Ontology annotations
Source: UniProt-GOA
Evidence codes: ISS sequence or structural similarity

mitochondrial inner membrane (cellular component, GO:0005743)
- MT-ND3 (NADH-ubiquinone oxidoreductase chain 3): located in, ISS

NADH dehydrogenase (ubiquinone) activity (molecular function, GO:0008137)
- MT-ND3: enables, ISS

mitochondrial electron transport, NADH to ubiquinone (biological process, GO:0006120)
- MT-ND3: involved in, ISS
